diencephalon meninges
Mus musculus, Alliance of Genome Resources curated wild-type expression

Identifier: EMAPA:17764
Parent terms: is a forebrain meninges; part of diencephalon
Child terms with annotated genes: diencephalon dura mater (1); diencephalon pia mater (2)
Aspect: anatomical structure

Genes expressed here (139):
- A2m (alpha-2-macroglobulin): (TS23, RNA in situ) PMID:21267068
- Abca9 (ATP-binding cassette, sub-family A member 9): (TS23, RNA in situ) PMID:21267068
- Abhd1 (abhydrolase domain containing 1): (TS23, RNA in situ) PMID:21267068
- Ackr3 (atypical chemokine receptor 3): (TS23, RNA in situ) PMID:21267068
- Adam12 (ADAM metallopeptidase domain 12): (TS23, RNA in situ) PMID:21267068
- Adamts12 (ADAM metallopeptidase with thrombospondin type 1 motif 12): (TS23, RNA in situ) PMID:21267068
- Adhfe1 (alcohol dehydrogenase, iron containing, 1): (TS23, RNA in situ) PMID:21267068
- Ambp (alpha 1 microglobulin/bikunin precursor): (TS21, immunohistochemistry) PMID:12204273
- Angptl2 (angiopoietin-like 2): (TS23, RNA in situ) PMID:21267068
- Angptl4 (angiopoietin-like 4): (TS23, RNA in situ) PMID:21267068
- Anpep (alanyl aminopeptidase, membrane): (TS23, RNA in situ) PMID:21267068
- Anxa3 (annexin A3): (TS23, RNA in situ) PMID:21267068
- Anxa5 (annexin A5): (TS23, RNA in situ) PMID:21267068
- Apod (apolipoprotein D): (TS23, RNA in situ) PMID:21267068
- Arhgap11a (Rho GTPase activating protein 11A): (TS23, RNA in situ) PMID:21267068
- Arhgap29 (Rho GTPase activating protein 29): (TS23, RNA in situ) PMID:21267068
- Arl4a (ADP-ribosylation factor-like 4A): (TS23, RNA in situ) PMID:21267068
- Axin2 (axin 2): (TS23, RNA in situ) PMID:21267068
- Bcl2l10 (Bcl2-like 10): (TS23, RNA in situ) PMID:21267068
- Bmp4 (bone morphogenetic protein 4): (TS23, RNA in situ) PMID:21267068
- Brme1 (break repair meiotic recombinase recruitment factor 1): (TS23, RNA in situ) PMID:21267068
- Ca13 (carbonic anhydrase 13): (TS23, RNA in situ) PMID:21267068
- Cacng4 (calcium channel, voltage-dependent, gamma subunit 4): (TS23, RNA in situ) PMID:21267068
- Ccn2 (cellular communication network factor 2): (TS23, RNA in situ) PMID:21267068
- Ccn4 (cellular communication network factor 4): (TS23, RNA in situ) PMID:21267068
- Cd82 (CD82 antigen): (TS23, RNA in situ) PMID:21267068
- Cfh (complement component factor h): (TS23, RNA in situ) PMID:21267068
- Clcn2 (chloride channel, voltage-sensitive 2): (TS23, RNA in situ) PMID:21267068
- Cldn11 (claudin 11): (TS23, RNA in situ) PMID:21267068
- Cmbl (carboxymethylenebutenolidase homolog): (TS23, RNA in situ) PMID:21267068
- Col18a1 (collagen, type XVIII, alpha 1): (TS23, RNA in situ) PMID:21267068
- Col3a1 (collagen, type III, alpha 1): (TS23, RNA in situ) PMID:21267068
- Col4a5 (collagen, type IV, alpha 5): (TS23, RNA in situ) PMID:21267068
- Col4a6 (collagen, type IV, alpha 6): (TS23, RNA in situ) PMID:21267068
- Colec12 (collectin sub-family member 12): (TS23, RNA in situ) PMID:21267068
- Cped1 (cadherin-like and PC-esterase domain containing 1): (TS23, RNA in situ) PMID:21267068
- Cpt1a (carnitine palmitoyltransferase 1a, liver): (TS23, RNA in situ) PMID:21267068
- Crabp2 (cellular retinoic acid binding protein II): (TS23, RNA in situ) PMID:21267068
- Crispld1 (cysteine-rich secretory protein LCCL domain containing 1): (TS23, RNA in situ) PMID:21267068
- Cthrc1 (collagen triple helix repeat containing 1): (TS23, RNA in situ) PMID:21267068
- Cxadr (coxsackie virus and adenovirus receptor): (TS23, RNA in situ) PMID:21267068
- Cxcl12 (C-X-C motif chemokine ligand 12): (TS22, RNA in situ) PMID:38095299; (TS23, RNA in situ) PMID:21267068; 1 more
- Cxcr2 (C-X-C motif chemokine receptor 2): (TS21, immunohistochemistry) PMID:11444905
- Dach1 (dachshund family transcription factor 1): (TS23, RNA in situ) PMID:21267068
- Drc8 (dynein regulatory complex subunit 8): (TS23, RNA in situ) PMID:21267068
- Emp3 (epithelial membrane protein 3): (TS23, RNA in situ) PMID:21267068
- Eogt (EGF domain specific O-linked N-acetylglucosamine transferase): (TS23, RNA in situ) PMID:21267068
- Epb41l2 (erythrocyte membrane protein band 4.1 like 2): (TS23, RNA in situ) PMID:21267068
- Esyt1 (extended synaptotagmin-like protein 1): (TS23, RNA in situ) PMID:21267068
- Exoc3l (exocyst complex component 3-like): (TS23, RNA in situ) PMID:21267068
- Fat2 (FAT atypical cadherin 2): (TS23, RNA in situ) PMID:21267068
- Fbln1 (fibulin 1): (TS23, RNA in situ) PMID:21267068
- Fbln2 (fibulin 2): (TS23, RNA in situ) PMID:21267068
- Fbxw24 (F-box and WD-40 domain protein 24): (TS23, RNA in situ) PMID:21267068
- Fgfbp1 (fibroblast growth factor binding protein 1): (TS23, RNA in situ) PMID:21267068
- Fmod (fibromodulin): (TS23, RNA in situ) PMID:21267068
- Foxc1 (forkhead box C1): (TS23, RNA in situ) PMID:21267068
- Fras1 (Fraser extracellular matrix complex subunit 1): (TS22, immunohistochemistry) PMID:24101214; (TS21, immunohistochemistry) PMID:24101214
- Gbp9 (guanylate-binding protein 9): (TS23, RNA in situ) PMID:21267068
- Gjb2 (gap junction protein, beta 2): (TS23, RNA in situ) PMID:21267068
- H1f10 (H1.10 linker histone): (TS23, RNA in situ) PMID:21267068
- Hmgcs2 (3-hydroxy-3-methylglutaryl-Coenzyme A synthase 2): (TS23, RNA in situ) PMID:21267068
- Hmox1 (heme oxygenase 1): (TS23, RNA in situ) PMID:21267068
- Islr (immunoglobulin superfamily containing leucine-rich repeat): (TS23, RNA in situ) PMID:21267068
- Itga11 (integrin alpha 11): (TS23, RNA in situ) PMID:21267068
- Itgbl1 (integrin, beta-like 1): (TS23, RNA in situ) PMID:21267068
- Itih5 (inter-alpha-trypsin inhibitor, heavy chain 5): (TS23, RNA in situ) PMID:21267068
- Jcad (junctional cadherin 5 associated): (TS23, RNA in situ) PMID:21267068
- Lama1 (laminin, alpha 1): (TS23, RNA in situ) PMID:21267068
- Lamb1 (laminin B1): (TS23, RNA in situ) PMID:21267068
- Lamc3 (laminin gamma 3): (TS23, RNA in situ) PMID:21267068
- Lepr (leptin receptor): (TS23, RNA in situ) PMID:21267068
- Lhfpl6 (LHFPL tetraspan subfamily member 6): (TS23, RNA in situ) PMID:21267068
- Lum (lumican): (TS23, RNA in situ) PMID:21267068
- Lyve1 (lymphatic vessel endothelial hyaluronan receptor 1): (TS23, RNA in situ) PMID:21267068
- Matn2 (matrilin 2): (TS23, RNA in situ) PMID:21267068
- Mmrn1 (multimerin 1): (TS23, RNA in situ) PMID:21267068
- Mrc2 (mannose receptor, C type 2): (TS23, RNA in situ) PMID:21267068
- Msx1 (msh homeobox 1): (TS21, RNA in situ) PMID:1358591
- Msx2 (msh homeobox 2): (TS21, RNA in situ) PMID:1358591
- Mtss2 (MTSS I-BAR domain containing 2): (TS23, RNA in situ) PMID:21267068
- Ndrg1 (N-myc downstream regulated gene 1): (TS23, RNA in situ) PMID:21267068
- Nes (nestin): (TS23, RNA in situ) PMID:21267068
- Ngfr (nerve growth factor receptor (TNFR superfamily, member 16)): (TS23, RNA in situ) PMID:21267068
- Nid1 (nidogen 1): (TS23, RNA in situ) PMID:21267068
- Ninj1 (ninjurin 1): (TS23, RNA in situ) PMID:21267068
- Notch2 (notch 2): (TS23, RNA in situ) PMID:21267068
- Ntm (neurotrimin): (TS23, RNA in situ) PMID:21267068
- Osr1 (odd-skipped related transcription factor 1): (TS23, RNA in situ) PMID:21267068
- Parm1 (prostate androgen-regulated mucin-like protein 1): (TS23, RNA in situ) PMID:21267068
- Pf4 (platelet factor 4): (TS23, RNA in situ) PMID:21267068
- Phlda1 (pleckstrin homology like domain, family A, member 1): (TS23, RNA in situ) PMID:21267068
- Pik3ip1 (phosphoinositide-3-kinase interacting protein 1): (TS23, RNA in situ) PMID:21267068
- Prcp (prolylcarboxypeptidase (angiotensinase C)): (TS23, RNA in situ) PMID:21267068
- Qki (quaking, KH domain containing RNA binding): (TS23, RNA in situ) PMID:21267068
- Rab13 (RAB13, member RAS oncogene family): (TS23, RNA in situ) PMID:21267068
- Rassf2 (Ras association (RalGDS/AF-6) domain family member 2): (TS23, RNA in situ) PMID:21267068
- Rcsd1 (RCSD domain containing 1): (TS23, RNA in situ) PMID:21267068
- Rhoj (ras homolog family member J): (TS23, RNA in situ) PMID:21267068
- S100a10 (S100 calcium binding protein A10 (calpactin)): (TS23, RNA in situ) PMID:21267068
- Sema6a (sema domain, transmembrane domain (TM), and cytoplasmic domain, (semaphorin) 6A): (TS23, RNA in situ) PMID:21267068
- Serpinb1b (serine (or cysteine) peptidase inhibitor, clade B, member 1b): (TS23, RNA in situ) PMID:21267068
- Serpinf1 (serine (or cysteine) peptidase inhibitor, clade F, member 1): (TS23, RNA in situ) PMID:21267068
- Sh3pxd2a (SH3 and PX domains 2A): (TS23, RNA in situ) PMID:21267068
- Sh3tc1 (SH3 domain and tetratricopeptide repeats 1): (TS23, RNA in situ) PMID:21267068
- Slc16a9 (solute carrier family 16 (monocarboxylic acid transporters), member 9): (TS23, RNA in situ) PMID:21267068
- Slc1a5 (solute carrier family 1 (neutral amino acid transporter), member 5): (TS23, RNA in situ) PMID:21267068
- Slc22a2 (solute carrier family 22 (organic cation transporter), member 2): (TS23, RNA in situ) PMID:21267068
- Slc22a8 (solute carrier family 22 (organic anion transporter), member 8): (TS23, RNA in situ) PMID:21267068
- Slc2a1 (solute carrier family 2 (facilitated glucose transporter), member 1): (TS23, RNA in situ) PMID:21267068
- Slc39a8 (solute carrier family 39 (metal ion transporter), member 8): (TS23, RNA in situ) PMID:21267068
- Slc3a2 (solute carrier family 3 (activators of dibasic and neutral amino acid transport), member 2): (TS23, RNA in situ) PMID:21267068
- Slc41a1 (solute carrier family 41, member 1): (TS23, RNA in situ) PMID:21267068
- Slc6a13 (solute carrier family 6 (neurotransmitter transporter, GABA), member 13): (TS23, RNA in situ) PMID:21267068
- Slc6a20b (solute carrier family 6 (neurotransmitter transporter), member 20B): (TS23, RNA in situ) PMID:21267068
- Slc6a6 (solute carrier family 6 (neurotransmitter transporter, taurine), member 6): (TS23, RNA in situ) PMID:21267068
- Slc6a9 (solute carrier family 6 (neurotransmitter transporter, glycine), member 9): (TS23, RNA in situ) PMID:21267068
- Slc7a1 (solute carrier family 7 (cationic amino acid transporter, y+ system), member 1): (TS23, RNA in situ) PMID:21267068
- Slc7a11 (solute carrier family 7 (cationic amino acid transporter, y+ system), member 11): (TS23, RNA in situ) PMID:21267068
- Slco1c1 (solute carrier organic anion transporter family, member 1c1): (TS23, RNA in situ) PMID:21267068
- Smoc1 (SPARC related modular calcium binding 1): (TS23, RNA in situ) PMID:21267068
- Sned1 (sushi, nidogen and EGF-like domains 1): (TS23, RNA in situ) PMID:21267068
- Svil (supervillin): (TS23, RNA in situ) PMID:21267068
- Tex15 (testis expressed gene 15 meiosis and synapsis associated): (TS23, RNA in situ) PMID:21267068
- Tfpi (tissue factor pathway inhibitor): (TS23, RNA in situ) PMID:21267068
- Tfrc (transferrin receptor): (TS23, RNA in situ) PMID:21267068
- Tgfbr3 (transforming growth factor, beta receptor III): (TS23, RNA in situ) PMID:21267068
- Tgm2 (transglutaminase 2, C polypeptide): (TS23, RNA in situ) PMID:21267068
- Thbd (thrombomodulin): (TS23, RNA in situ) PMID:21267068
- Thbs4 (thrombospondin 4): (TS23, RNA in situ) PMID:21267068
- Tjp1 (tight junction protein 1): (TS23, RNA in situ) PMID:21267068
- Tnfrsf21 (tumor necrosis factor receptor superfamily, member 21): (TS23, RNA in situ) PMID:21267068
- Ttyh2 (tweety family member 2): (TS23, RNA in situ) PMID:21267068
- Txnip (thioredoxin interacting protein): (TS23, RNA in situ) PMID:21267068
- Unc45a (unc-45 myosin chaperone A): (TS23, RNA in situ) PMID:21267068
- Vtn (vitronectin): (TS23, RNA in situ) PMID:21267068
- Zeb1 (zinc finger E-box binding homeobox 1): (TS23, RNA in situ) PMID:21267068
- Zfp36l1 (zinc finger protein 36, C3H type-like 1): (TS23, RNA in situ) PMID:21267068
- Zic1 (zinc finger protein of the cerebellum 1): (TS23, RNA in situ) PMID:21267068

Further genes annotated to more specific terms (2):
Gpx7, Nrg1
